Relations of Saccharomyces cerevisiae WBP1 in curated interaction databases, through Pathway Commons

WBP1 interacts with ALG1 (IntAct/BioGRID) [PMID 16093310]; ALG5 (IntAct/BioGRID) [PMID 16093310]; GPD1 (IntAct) [PMID 16554755]; HMG1 (IntAct/BioGRID) [PMID 16093310]; LAG1 (IntAct/BioGRID) [PMID 16093310]; ORM2 (IntAct/BioGRID) [PMID 18467557, 22615397]; OST4 (IntAct/BioGRID) [PMID 16093310, 16754853, 18334218, 19365066]; SEC63 (IntAct/BioGRID) [PMID 16093310]; SSH1 (IntAct) [PMID 16554755]; TOM1 (BioGRID) [PMID 27552055].
WBP1 is in a complex with OST4 (IntAct) [PMID 14681455, 16297388, 16317064, 29301962].